# oocyte anterior/posterior axis specification

Organism: Danio rerio
Source: Gene Ontology annotations
Aspect: biological process
Evidence codes: IMP mutant phenotype

Polarization of the oocyte along its anterior-posterior axis. An example of this is found in Drosophila melanogaster.

Genes annotated directly (1):
- buc (bucky ball): acts upstream of or within, IMP PMID:18582455

Further genes annotated to more specific terms (11):
dctn2, pld6, pum1, stk31, tdrd1, tdrd15, tdrd5, tdrd6a, tdrd6b, tdrd7a, tdrd7b

Identifier: GO:0007314
Synonyms: oocyte anterior/posterior axis determination
Parent terms: is a oocyte axis specification; is a anterior/posterior axis specification; part of maternal determination of anterior/posterior axis, embryo
Child terms with annotated genes: germ plasm assembly (12)
